# rheumatoid arthritis

Organism: Homo sapiens
Source: Enrichr library OMIM Expanded
Set type: genes associated with a disease
Resource: http://www.omim.org/downloads

Genes (90):
MEN1 RA GTF2B TFAP2A PPARA STAT4 PTPRU FOS CGA HSP90AA1 OPRD1 ADRB2 KPNA2 LHCGR PLAG1 GNAS RGS18 IL6 PADI4 CDX2 PTPN13 HDAC2 JAK2 AIP CAV3
GIPC1 EGFR NR2F1 PTPN22 IL10 JAK1 MIF ARHGEF4 AHR CREBBP BUB1 ADCY5 HNF1A CREB1 CCND1 CAV1 IGF1R ARNT NFKBIL1 PPP2CA CSNK2A1 TSHR CTBP1 RELA NFKB1
CXCR2 AKAP13 DRD1 FUS STAT3 EP300 ADCY2 HMGA2 RUNX1 NHERF1 POU2F1 SLC22A4 CEBPA TSHB GNAI2 PRKACA HNF4A THRA HLA-DRB1 CSNK2A2 SMAD1 CRHR1 CTNNB1 ADCY1 VIPR1
CIITA GNAQ ADORA2A IQGAP1 DRD2 PTPRK PIK3R1 APC CDK1 PTK2 AXIN2 HNF1B PTGIR LHB NCOR2
